Organism: Rattus norvegicus
Source: Rat Genome Database disease ontology annotations
Evidence codes: ISO sequence orthology

Genes annotated directly (2):
- Sptb (spectrin, beta, erythrocytic): ISO from OMIM; ISO from ClinVar PMID:11703334
- Tbx1 (T-box transcription factor 1): ISO from ClinVar PMID:14526392

Disease: hereditary spherocytosis type 2
A hereditary spherocytosis that has material basis in an autosomal dominant mutation of the SPTB gene on chromosome 14q23.3.
Identifier: DOID:0110917
Synonyms: HS2; SPH2; Spherocytosis, Type 2
Parent terms: is a autosomal dominant disease; is a hereditary spherocytosis
